protein localization to membrane (GO:0072657)
Caenorhabditis elegans, WormEnrichr library GO Biological Process AutoRIF Predicted zscore

Set type: genes predicted for the term from their co-expression with genes already linked to it

Genes (200):
acy-1, aex-3, agr-1, alg-1, apa-2, apl-1, asd-2, atgp-1, attf-4, B0198.3, bam-2, bug-1, C02B10.3, C05E11.3, C11E4.6, C17H11.6, C29H12.6, C35E7.4, ccb-1, cdh-9, ceh-20, ceh-48, ceh-6, cest-19, cfi-1,
che-3, chts-1, clc-6, clip-1, cpna-5, ctbp-1, daf-19, ddr-1, ddr-2, dep-1, dip-2, dlg-1, dsh-1, dyc-1, dys-1, efn-2, egl-19, egl-2, egl-30, egl-44, ephx-1, eva-1, exc-7, F07A5.4, F07C6.4,
F10E7.9, F10G8.8, F11D5.1, F14B8.5, F25F8.1, F26F12.3, F28E10.1, F32B5.7, F33G12.6, F38B6.6, F42C5.9, F43B10.1, F47G4.4, F54E4.3, F57A8.1, fln-2, fmil-1, frm-3, ftt-2, gbb-1, gid-2, gogo-1, gpa-7, gpb-1, grdn-1,
H10E21.5, hda-4, hif-1, hlb-1, hlh-30, inx-1, jac-1, jip-1, jmjd-3.1, jnk-1, jph-1, K05F1.6, K09F5.6, kin-2, kin-29, klc-2, lad-2, ldb-1, let-526, lgc-39, lin-14, lin-17, lin-59, lrch-1, madd-2,
magi-1, magu-2, mapk-15, max-1, mig-10, mig-39, miz-1, mpz-1, nab-1, ncam-1, ncx-3, nep-21, nhr-1, nhr-3, nlr-1, nrx-1, pac-1, pes-4, pitp-1, plc-1, plx-2, pros-1, ptp-1, ptp-3, ptr-5,
qui-1, rgs-1, rgs-6, rhgf-1, rig-1, rig-3, rpm-1, rrc-1, rsbp-1, sad-1, scd-1, sem-4, set-19, shn-1, sipa-1, slo-1, sma-9, smp-1, spc-1, spv-1, stn-1, sup-12, sup-37, syd-1, syd-2,
syd-9, syg-1, syg-2, T13H5.1, T14B1.1, T19C3.4, T28D6.4, tag-278, toca-1, tpa-1, ttbk-7, ttx-1, ttyh-1, uig-1, unc-1, unc-10, unc-103, unc-115, unc-13, unc-14, unc-16, unc-18, unc-2, unc-36, unc-41,
unc-43, unc-44, unc-53, unc-6, unc-70, unc-73, unc-79, unc-83, unc-9, vab-3, W03G11.4, W06H8.6, wrk-1, Y43F8C.3, Y54G2A.26, Y64G10A.7, Y67D8C.9, Y73F8A.5, Y97E10AR.1, zag-1, zfh-2, zfp-1, ZK265.7, ZK287.1, zoo-1
